HTR4 (Homo sapiens): relations recorded in MSigDB transcription factor motif sets

HTR4 has its expression controlled by AR; CUX1; POU2F1; POU3F2.